CARD8
Homo sapiens, Harmonizome dataset Pathway Commons Protein-Protein Interactions

caspase recruitment domain family, member 8. The protein encoded by this gene belongs to the caspase recruitment domain (CARD)-containing family of proteins, which are involved in pathways leading to activation of caspases or nuclear factor kappa-B (NFKB). This protein may be a component of the inflammasome, a protein complex that plays a role in the activation of proinflammatory caspases. It is thought that this protein acts as an adaptor molecule that negatively regulates NFKB activation, CASP1-dependent IL1B secretion, and apoptosis. Polymorphisms in this gene may be associated with a susceptibility to rheumatoid arthritis. Alternatively spliced transcript variants have been described for this gene. [provided by RefSeq, May 2010] (NCBI Entrez Gene Database, 22900)

Link: http://www.ncbi.nlm.nih.gov/gene/22900
Set type: interacting protein
Association: protein-protein associations from low-throughput or high-throughput protein-protein interaction data
Measurement: association by data aggregation

Genes (11):
CARD6, CASP9, CARD18, NLRP2, ELAVL1, IKBKG, CASP1, NRF1, FHL2, CARD16, NLRP3
